Organism: Arabidopsis thaliana
Source: Gene Ontology annotations
Aspect: biological process
Evidence codes: IEA electronic annotation; IGI genetic interaction; IMP mutant phenotype

Genes annotated directly (5):
- ERD9 (Glutathione S-transferase family protein): acts upstream of or within, IMP PMID:22095046
- MYB60 (myb domain protein 60): involved in, IMP PMID:21637967
- PSRP2 (RNA-binding (RRM/RBD/RNP motifs) family protein): involved in, IMP PMID:24220572
- RGLG1 (RING domain ligase1): acts upstream of or within, IGI with RGLG2 PMID:22095047 | involved in, IEA
- RGLG2 (RING domain ligase2): acts upstream of or within, IGI with RGLG1 PMID:22095047 | involved in, IEA

GO term: negative regulation of response to water deprivation
Any process that stops, prevents, or reduces the frequency, rate or extent of a response to water deprivation. Response to water deprivation is a change in state or activity of a cell or an organism (in terms of movement, secretion, enzyme production, gene expression, etc.) as a result of a water deprivation stimulus, prolonged deprivation of water.
Identifier: GO:0080148
Parent terms: is a negative regulation of response to stimulus; is a regulation of response to water deprivation
Regulates: negatively regulates response to water deprivation
